Organism: Drosophila melanogaster
Source: Alliance of Genome Resources disease annotations
Evidence codes: IEA electronic annotation

Associated genes (2):
- Rac1 (Rac1): implicated via orthology, IEA based on RAC2 (Hsa)
- Rac2 (Rac2): implicated via orthology, IEA based on RAC2 (Hsa)

Disease: immunodeficiency 73c with defective neutrophil chemotaxis and hypogammaglobulinemia
A combined immunodeficiency characterized by onset of recurrent infection in early childhood, impaired neutrophil chemotaxis, decreased B cells, hypogammaglobulinemia, and other variable features that has material basis in homozygous or compound heterozygous mutation in the RAC2 gene on chromosome 22q12.
Identifier: DOID:0112062
Synonyms: IMD73C; immunodeficiency 73C
Parent terms: is a autosomal recessive disease; is a combined immunodeficiency
